Organism: Caenorhabditis elegans
Source: Gene Ontology annotations
Aspect: cellular component
Evidence codes: IBA biological aspect of ancestor

Genes annotated directly: part of, IBA (4):
lin-53 mes-2 mes-6 rba-1

GO term: ESC/E(Z) complex
A multimeric protein complex that can methylate lysine-27 and lysine-9 residues of histone H3. In Drosophila the core subunits of the complex include ESC, E(Z), CAF1 (NURF-55) and SU(Z)12. In mammals the core subunits of the complex include EED, EZH2, SUZ12 and RBBP4.
Identifier: GO:0035098
Synonyms: Extra Sex Combs/Enhancer of Zeste complex; polycomb repressive complex 2; PRC2 complex
Parent terms: is a PcG protein complex; is a histone methyltransferase complex
